Organism: Homo sapiens
Source: Harmonizome dataset DISEASES Text-mining Gene-Disease Association Evidence Scores 2025
Set type: disease
Association: gene-disease associations from automated text-mining of biomedical literature
Measurement: association by text-mining

Genes (1289):
HTR1B, CACNA1A, ATP1A2, TAC1, RAMP1, HTR1D, ADCYAP1, TRPV1, SCN1A, KCNK18, CALCRL, CALCB, NOTCH3, TRPA1, PRRT2, TRPM8, FOS, VIP, CALCA, IL1B, BDNF, IL6, MAOA, HTR1A, TNF,
PHACTR1, NGF, KNG1, HTR1F, P2RX3, HCRT, MTHFR, KRT76, SCN9A, TACR1, ACE, VIPR2, HTR2A, HTR2B, VIPR1, MAOB, SLC6A4, CACNA1B, RAMP2, CRP, OPRM1, ADM, HTR2C, SNAP25, ASIC3,
POMC, ANK1, KCNK10, INS, NPY, IAPP, RAMP3, SLC1A3, SCN10A, EDN1, KCNK2, SCN2A, OPN4, ATP1A3, KCNA1, COMT, PANX1, SCN8A, ADCYAP1R1, OXT, TSPAN2, SCN11A, ALB, IL10, TRPV4,
NOS1, DRD2, POLG, PTGS2, SLC1A2, GRIN2B, ADM2, SCN3A, PDYN, FAAH, CRH, KCNQ2, ANKDD1B, PLAT, PRKACA, PRKACG, CACNA1C, PRKACB, CALCR, KCNA3, PRL, TRPV3, SLC4A4, GRM5, CACNA1H,
LAPTM4A, KCNK5, LIPN, ASTN2, IL1A, NOS3, DNAH8, CYP3A4, CYP2D6, COL4A1, KCNK4, ATP12A, ATP4A, LEP, P2RX2, PRDM16, CREB1, PPIG, REN, ADRB2, F2, PNKD, CAV2, PNOC, SCT,
ESR1, HTR3A, KCNQ3, CACNA1S, P2RX4, AGT, ARRB2, GRIK1, IFNG, CACNA1E, APOE, SLC6A3, FMR1, S100B, HTR1E, APP, GCG, CCL2, TLR4, CALM3, MMP9, CXCL8, CPQ, GFAP, CACNB4,
CYP1A2, HDAC9, CSNK1D, CNR1, CALML3, CALML6, CALML4, CALML5, AIF1, SV2A, TGFB1, GRIN2A, GRIA1, SLC24A3, TRPV2, HCRTR2, ASIC2, VWF, AKT1, NTRK2, ARRB1, CRCP, PIEZO2, SCN4A, CACNA1F,
SST, IL4, CACNA1G, GRM2, GPT, CYP2C9, SCN5A, GDNF, HTR5A, KCNK9, HRH1, NFKB1, ACE2, MEF2D, CYP2C19, TH, SUGCT, F3, TRPM3, ACHE, CACNA1D, HCRTR1, MGLL, KCNA2, KCNK3,
CACNA1I, TRIM32, CRHR1, CD4, HTR7, NAV1, IL2, SLC2A1, RBFOX3, IFNB1, KCNJ10, SCN1B, KCNS1, HRH3, DBH, FHL5, MTDH, UFL1, APOH, MTOR, LRTOMT, SLC20A2, ADIPOQ, IL17A, SNCA,
KCNK1, IGF1, GHRL, GNAQ, CAV3, GAL, TAAR1, GABRQ, JUN, OXTR, ICAM1, CASP3, CKB, EDNRA, CKMT1B, CKM, CXCL9, RHO, CKMT2, EGF, SLC12A5, NEFL, ESR2, IL18, DRD4,
SLC6A2, TSPO, MOG, ACTB, SERPINC1, PXDN, PXDNL, KCNMA1, CAV1, GAPDH, VWA8, BCHE, MAPK3, KCNK17, COL4A2, NTRK1, OPRD1, SLC1A1, KCNH2, PENK, ASIC4, TAC3, PCSK5, NTS, ADORA1,
GABRG2, PIEZO1, GAD2, MYORG, DRD3, GJA1, KCNJ8, PIK3CD, MPPED2, PVALB, GPR55, CCK, MAPT, P2RY12, SYT1, PIK3CG, PIK3CA, ASIC1, PIK3CB, BCL2, CASP1, ADORA2A, DLG4, GRM1, KCNK12,
VCAM1, PTGS1, TPM3, GRIA3, MRGPRX2, CYCS, SH2D5, CD8A, P2RX1, PTH, STX1A, GRIA4, RNF213, NLRP3, STXBP1, COQ8A, ADRB1, AOC1, SRC, PDE5A, SLC17A7, GPX3, KCNQ5, EDNRB, PPARG,
GPX8, AVP, PRKCG, GPX7, GPX6, NOS2, GPX5, KCNC3, TACR3, GPX2, TACR2, ATP1A4, TRPM6, LRP5, GPER1, TWNK, TPH1, NR3C1, OSTF1, CACNB2, HMGB1, TRPM7, GPR35, CA2, GRIA2,
LGI1, GRIN1, TIMCC, IL13, GABRA1, PLG, MBP, GRIK2, DDC, VAMP2, MAF, HMOX1, CCL3, KCNB1, ARTN, UGT2B7, SLC17A6, ZCCHC14, CYP2B6, KCNG4, P2RY13, DAGLA, OCLN, KCND3, KCNK13,
ITPR1, NF1, CX3CL1, ANK3, IL5, DRD1, EHF, GRIK3, HRH2, LRP1, KMO, SIRT1, KCNB2, TP53, KARS1, NTF3, GLP1R, AADAT, FGF14, GRM4, GABRE, GRIK5, LTA, NOTCH2NLC, CHAT,
GABRA3, P2RY2, SLC35A2, GRIK4, CRHR2, TLR2, KCNA4, CHRNA4, SLC12A2, STAT3, SLC6A1, GSK3B, GRM7, PPBP, OTOL1, KCNK16, CACNA2D1, ITPK1, EGFR, PGR, PSEN1, CCL5, SAG, PMCH, CLDN5,
GLUL, SHBG, CYP19A1, TPH2, KCNT1, CXCL1, SLC18A2, SYN1, NOTCH2NLA, EIF2AK3, TRPC3, P2RX7, CNTNAP2, AMY1B, ANKK1, TAAR2, GAD1, ENO2, HTR3B, NFKBIA, OTOG, PER2, GNB3, PF4, TOR1A,
PTX3, MPO, NES, CREM, CA1, IDO1, CACNG2, KCNC1, GNRH1, PLCE1, CX3CR1, MRGPRD, JAK2, TRPM1, PTGER4, NFE2L2, BAX, TRPC5, KYNU, ADAMTSL4, SELP, MMP2, CTNNB1, OGN, NAPEPLD,
SIGMAR1, HIF1A, GABRB3, BACE1, AGTR1, TJP1, GFRA3, HDAC1, ADRA2B, KCNQ4, ENTPD2, ALDH7A1, TRPC4, ZNF234, HTRA1, ANK2, HRH4, MECP2, KCNQ1, PDGFB, TDO2, KCNN3, CYP2A6, TBL1X, CNR2,
GRM3, CNNM2, NRXN1, HSPA4, KCNJ2, DRD5, FGF2, DPYSL2, ADRA2A, ALPK1, CACNA2D2, ABCC8, EPO, SCN7A, VAMP1, FGF6, SERPINE1, HNMT, AJAP1, ADRA1D, TAC4, CAMK2A, APOB, IFNA1, ABCB1,
SLC32A1, HP, NTF4, MYH14, P2RY6, GSR, TAAR5, HMGCR, ESS2, ATF3, PPARA, UGT1A4, CDK5, CSN3, IDO2, EPRS1, SERPINA6, RYR2, GPT2, TRH, EARS2, CCR2, NBEAL1, PRKG1, SOD1,
UCHL1, SYP, PDGFRB, CXCL10, INSR, ATXN7, ATXN1, P2RY14, TGM2, PRDX2, MYD88, FN1, ALDH5A1, RIC8B, OR2F2, IL1RN, TMEM151A, CSF2, CLOCK, SV2C, CCL4, ITGAM, GABBR2, CPZ, CHRM3,
MRGPRE, GNAO1, TTR, KCND2, DARS2, PRLR, UGT1A6, MMP3, GRIN2D, PTH1R, SELE, CA4, RYR1, CA8, TRPC1, GJB6, HTT, GC, SLC35G6, PIK3C3, ADRB3, EGR1, ADRA1A, RHOA, KCNMB1,
ITPR3, HPSE2, PPARGC1A, CA3, APOA1, GHRH, KCNJ6, GRIN2C, OC90, TNFRSF1A, MTR, PCDH19, TARDBP, TGFBR2, SLC1A6, PNLIP, FGF5, NPPB, TAAR9, SYT2, TAAR8, CA14, CMA1, STX1B, ELN,
TCF4, FGA, FGF8, TBP, FGF4, SYN2, SLC6A5, HTR3E, SMARCAL1, POLG2, KCNK6, NGFR, MYC, RELN, PSEN2, LBR, CALB1, TRPM4, FGF9, P2RX6, HOMER1, ADCY1, TAAR6, MARVELD1, FGF3,
ACVRL1, PANX2, PRKN, NOTCH4, SLC17A8, KIT, NPY2R, MMP16, COL3A1, PIK3C2A, PDSS1, MME, PTEN, CCR5, IL1R1, ANO3, FGF20, DCLK3, FGF16, GJB2, FGF17, FGF7, SPINK2, CYP2C8, FBN1,
SLC1A7, FGF18, SCN4B, COCH, MC4R, CP, TBC1D24, PTGIR, USO1, GCGR, CTSA, NPPA, KCNJ11, FGF22, GPSM2, GJD2, KIF26A, TIMP1, FGF10, UGT1A9, XDH, SERPINA1, GCH1, UGT1A10, NRXN2,
GABRD, CACNA2D3, SLC38A4, DEPDC5, CDKL5, ATP1A1, RRM2B, GLA, LOX, ETFDH, SHANK3, HVCN1, NAXE, GLRA1, GRM6, KCNE1, ADRA1B, CYP1A1, SCTR, CYP3A5, TRPC6, CADM1, ABCG2, CYP2E1, PTPRC,
MYOC, PPP2R2B, HLA-DRB1, P2RY4, CASP9, MRS2, CD68, SOD2, ANXA5, CFDP1, F7, DAGLB, AHR, GPR18, KCNE2, BTBD9, ATXN3, AGRP, AANAT, NRP1, PRTN3, GRIN3A, HTR6, H3-3B, SLC4A10,
CXCL12, KCNK7, RIMS1, PTGER1, CXCR4, CDH5, HDC, RAPGEF3, NR3C2, NPFF, CSF3, DGKG, PON1, SP9, DPP4, H3C12, IFNA2, DAB1, SPTBN2, JAG1, SYNE1, ARHGAP28, UBR4, ERBB2, ENG,
HCN3, ECM1, CASR, CLCN2, ASMT, WSCD1, TREX1, CCM2L, SYN3, MXRA8, CYP2C18, STAT6, COQ9, CA12, FCGRT, H3-5, GSTM1, H3-4, H3C13, HSP90AA1, P2RY11, CA13, C3, CBS, ZNF555,
ATXN2, CFTR, PYY, F2RL1, CD34, NPY5R, KDR, HEY2, FUS, FOXP3, PECAM1, UGT1A3, KCNS3, SUCLG2, MAPK8, CD19, XPR1, UGT1A8, IL33, C9orf72, HDAC4, DGUOK, IL3, SERPING1, TMPRSS2,
CNTNAP1, COQ2, TRIM8, ABAT, NXN, KCNN2, RETNLB, PRNP, KCND1, NFKBIZ, CA5B, SLC4A7, CLU, SLC4A8, TNFSF11, NTRK3, KRIT1, MTRR, KITLG, HDAC2, FCGR3A, CA6, ITGA2B, KCNC4, TLR3,
RETN, GPR119, ATN1, KCNG2, CCM2, BMP8A, FKBP5, TPRA1, PER3, HSP90AB1, SLC9B1, SUCLA2, AVPR1A, IGSF9B, DNMT1, PF4V1, CHRM4, NQO1, ATP2B2, PINK1, UGT2B15, ATXN7L3B, NLRP1, PTH2R, CYBB,
PITX2, CA7, TGM6, CPT2, ALDH2, NEFH, LTF, PDSS2, DLG2, CARTPT, GAST, MB, CNTF, GNB5, ITIH4, AVIL, MMP1, KCNJ9, NALCN, TLR7, DMD, PDE3A, TBC1D7, MLX, KCNJ1,
CSF1R, GPR139, TREM2, HDAC3, GPR26, MAX, CA5A, TRPM5, PIR, TMEM100, SLC41A1, IFITM5, PPAN-P2RY11, NR1I2, HLA-B, FCGR3B, UGT1A7, ANO1, CXCR3, NTSR1, GPR149, FSHR, BDKRB2, CCND1, SLC2A4,
PARP1, MEIS1, SI, KCNC2, ANXA2, MAPK14, REM2, DTNA, TPO, COL5A1, HTR3C, NOX1, SP6, PARK7, HLA-DQB1, ATP7A, SLC41A2, ADORA3, STIM1, THY1, SNAP23, UGT1A1, IL9, CCL11, REL,
CST3, TYR, FOXC1, SUCLG1, TXN, TFRC, PTGER3, TEK, CTSS, PTGDS, ALOX5, CCKAR, ENTPD8, IFNA17, NPY1R, SCN3B, TRPV5, CSH1, CD40LG, HTR3D, GJC2, ADK, IFNA7, IFNA16, IFNA21,
IFNA6, IFNA8, IFNA10, IFNA14, SPTAN1, TSPAN16, CHRNB2, IFNA5, PDE4A, SOX3, UNC13B, NKRF, IFNA13, CHGA, BMP8B, IFNA4, CLDN1, ZFHX3, COL5A2, PPY, BRAF, SV2B, MC1R, TRPV6, CSH2,
LAP3, GRP, P2RY1, SULT1A1, GDF15, CAMK2G, MFN2, BCL2L1, SPG7, TSC2, PTPRD, RASA1, IL22, TBL2, CAMK4, KYAT1, SPP1, GJB1, ADA, NMUR2, MAP2, PCDH10, CACNB1, KCNV1, LDLR,
AMH, STAT1, DCX, PDPN, AGER, APTX, MLN, MGAM, NLGN3, PAX6, BIN1, CASP8, PNMA2, NCAM1, NR1D1, CACNA2D4, GNAL, FSHB, NPAS4, SURF1, CXCL13, CLDN7, NOTCH1, RELA, GH1,
IL31, CDH1, MRGPRX1, LEPR, ATXN10, LRRC8A, BTBD16, NMU, AR, BTBD7, GABRA6, RAPGEF4, MEFV, CALB2, GRID2, FURIN, GUCY1A1, PCSK9, NPTX2, CSF1, TG, RAD51B, IDH1, UTS2, GHRHR,
B3GAT2, THBD, FGG, FXN, PRKCA, ENTPD3, ECE1, FLT1, HDAC6, RNF214, IKBKB, MPV17, PLA2G7, MAPK1, LONP1, ICA1L, VGF, RORA, C1S, C4A, TNFSF13B, PANX3, CCL22, RTN4R, RPS6KB1,
MMEL1, ENTPD1, FPR1, RBM8A, MPP2, UGT2B4, EFHC1, IL7, CNGA2, EDN3, HAAO, OXR1, ACTA2, SLC5A2, TLR9, TRIM21, MYO7A, CS, GIPR, RBPJ, DNM1L, NNMT, GALR1, TOX3, MAPK12,
COQ6, SHANK2, ANO10, TNXB, AQP1, SP1, CCN2, CHRM1, PLP1, SLCO6A1, GIP, GRK2, ABHD6, GABRA5, LMX1B, CDH17, F2R, SHH, NLGN1, ARG1, CXCR2, AMY2A, NOP53, ADRA2C, TLR10,
GNPTAB, SQSTM1, ITPR2, EGR2, UGT2B10, GAP43, ARMS2, SUGP1, DDAH2, NBEA, SMAD3, ATM, FYN, ELFN1, CD86, ANGPT1, PDHA1, TTBK2, VTN, PRKCE, NLGN4X, UBE3A, TGFB2, NLGN2, MCOLN1,
MUSK, ANO2, OR2AG1, UGT2B17, SMAD9, TUBB4A, ITK, SERPINF2, UGT2A2, UGT2B28, IL15, AMPH, AQP2, CHRM2, SGCE, GPR37L1, C3orf38, PGF, ADAM17, ORM1, KCNN4, NRTN, SEMA3D, OXCT1, H2AC18,
SLC8A1, GLB1, MAPK11, IL6R, NAGS, STUB1, SLC17A9, SLC4A5, TAF1, GH2, G6PD, KCNJ16, GABRA2, PICK1, S1PR1, SLC9A1, H6PD, CTSV, UGT2B11, NPS, MED14, LHB, UGT1A5, HPRT1, P2RX5,
MFSD2A, HCAR2, KEAP1, GRM8, LINGO1, SLC2A10, DNTT, PYGL, DNMT3A, PPP1R3A, POLI, KCNAB1, LRRK2, NAAA, SLC25A4, H2AC20, CD40, CHRNA7, KCNF1, DOCK6, TMEM91, CD38, ZNF462, CD163, ABCC6,
SLITRK1, KCNJ3, PYGB, PDCD10, MAPK13, CORT, AGTR2, ACO2, TUBB3, KCNK15, PYGM, DUSP1, GABBR1, TYMP, LYN, EIF2B5, ALPL, BTNL2, SMN1, UGT2A3, CYREN, SLC18A3, HDAC11, NINJ2, STH,
SP3, FUT2, IL10RA, ABL1, DDAH1, TGFBR1, KCNJ5, SLC22A1, NR4A2, MYT1L, SPAST, MRPS21, GLP2R, KYAT3

Set: Migraine
A brain disease that is characterized by moderate to severe headaches, nausea, extreme sensitivity to light and sound and intense unilaterial throbbing or pulsing. (Human Disease Ontology, DOID_6364)
